# negative regulation of cold-induced thermogenesis

Organism: Homo sapiens
Source: Gene Ontology annotations
Aspect: biological process
Evidence codes: IEA electronic annotation; IMP mutant phenotype; ISS sequence or structural similarity

Any process that stops, prevents, or reduces the rate of cold-induced thermogenesis.

Genes annotated directly (48):
- ALDH1A1 (aldehyde dehydrogenase 1 family member A1): involved in, ISS PMID:22561685
- NOVA2 (NOVA alternative splicing regulator 2): involved in, IEA; ISS PMID:27635635
- IL15 (interleukin 15): involved in, IEA; ISS PMID:27684068
- LGR4 (leucine rich repeat containing G protein-coupled receptor 4): involved in, IEA; ISS PMID:24212090
- ATF4 (activating transcription factor 4): involved in, IEA; ISS PMID:22980225
- NR1H2 (nuclear receptor subfamily 1 group H member 2): involved in, ISS PMID:21173252
- STK11 (serine/threonine kinase 11): involved in, IEA; ISS PMID:27461402
- ACVR2B (activin A receptor type 2B): involved in, IEA; ISS PMID:22586266
- ABHD6 (abhydrolase domain containing 6, acylglycerol lipase): involved in, IEA; ISS PMID:26997277
- PLCL2 (phospholipase C like 2): involved in, IEA; ISS PMID:26706316
- IP6K1 (inositol hexakisphosphate kinase 1): involved in, IEA; ISS PMID:27701146
- ID1 (inhibitor of DNA binding 1): involved in, IEA; ISS PMID:28270523
- PGAM5 (PGAM family member 5, mitochondrial serine/threonine protein phosphatase): involved in, IEA; ISS PMID:27077115
- TLE3 (TLE family member 3, transcriptional corepressor): involved in, IEA; ISS PMID:23473036
- TFE3 (transcription factor binding to IGHM enhancer 3): involved in, ISS PMID:23885019
- NRDC (nardilysin convertase): involved in, ISS PMID:24492630
- PCTP (phosphatidylcholine transfer protein): involved in, ISS PMID:19502644
- ADAMTS5 (ADAM metallopeptidase with thrombospondin type 1 motif 5): involved in, IEA; ISS PMID:28702327
- ADIPOQ (adiponectin, C1Q and collagen domain containing): involved in, IEA; ISS PMID:24531262; ISS PMID:26166748
- CIDEA (cell death inducing DFFA like effector a): involved in, IEA; ISS PMID:12910269
- PLCL1 (phospholipase C like 1 (inactive)): involved in, IEA; ISS PMID:26706316
- IL18R1 (interleukin 18 receptor 1): involved in, IEA; ISS PMID:26656097
- DOCK7 (dedicator of cytokinesis 7): involved in, ISS PMID:23553822
- ACTN3 (actinin alpha 3): involved in, IEA; ISS PMID:25590636
- ACOT13 (acyl-CoA thioesterase 13): involved in, IEA; ISS PMID:24072708
- ZNF423 (zinc finger protein 423): involved in, ISS PMID:27238639
- RB1 (RB transcriptional corepressor 1): involved in, IEA; ISS PMID:19417128
- QKI (QKI, KH domain containing RNA binding): involved in, ISS; IEA
- NR1D1 (nuclear receptor subfamily 1 group D member 1): involved in, IEA; ISS PMID:24162845
- WNT10B (Wnt family member 10B): involved in, IEA; ISS PMID:15190075
- NR1H3 (nuclear receptor subfamily 1 group H member 3): involved in, IEA; ISS PMID:21173252
- NOVA1 (NOVA alternative splicing regulator 1): involved in, IEA; ISS PMID:27635635
- NOTCH1 (notch receptor 1): involved in, IEA; ISS PMID:25038826
- FOXC2 (forkhead box C2): involved in, IMP PMID:11551504
- BMAL1 (basic helix-loop-helix ARNT like 1): involved in, ISS PMID:25749863
- LAMA4 (laminin subunit alpha 4): involved in, IEA; ISS PMID:28973559
- FLCN (folliculin): involved in, IEA; ISS PMID:27151976
- ACOT11 (acyl-CoA thioesterase 11): involved in, IEA; ISS PMID:27110486
- NPR3 (natriuretic peptide receptor 3): involved in, ISS PMID:22307324
- DDIT3 (DNA damage inducible transcript 3): involved in, IEA; ISS PMID:26370079
- ADAM17 (ADAM metallopeptidase domain 17): involved in, IEA; ISS PMID:18687778
- RHEB (Ras homolog, mTORC1 binding): involved in, IEA; ISS PMID:28242620
- HOXC10 (homeobox C10): involved in, IMP PMID:28186086
- ARRDC3 (arrestin domain containing 3): involved in, IEA; ISS PMID:21982743
- RBPJ (recombination signal binding protein for immunoglobulin kappa J region): involved in, IEA; ISS PMID:25038826
- TLR4 (toll like receptor 4): involved in, IEA; ISS PMID:26370079
- LNPEP (leucyl and cystinyl aminopeptidase): involved in, IEA; ISS PMID:25534853
- MAP2K6 (mitogen-activated protein kinase kinase 6): involved in, IEA; ISS PMID:29021624

Identifier: GO:0120163
Parent terms: is a negative regulation of multicellular organismal process; is a regulation of cold-induced thermogenesis
Regulates: negatively regulates cold-induced thermogenesis
